Set: DG(22:5n6/0:0/18:3n3)
Species: Homo sapiens
Database: Harmonizome dataset HMDB Metabolites of Enzymes
Link: http://www.hmdb.ca/metabolites/HMDB56360
Set type: metabolite
Association: protein-metabolite associations by manual literature curation
Measurement: association by literature curation

Genes (108):
- DGKG (diacylglycerol kinase gamma)
- DGKK (diacylglycerol kinase kappa)
- CIT (citron rho-interacting serine/threonine kinase)
- SLC27A1 (solute carrier family 27 member 1)
- PRKCD (protein kinase C delta)
- DGKD (diacylglycerol kinase delta)
- TRPC3 (transient receptor potential cation channel subfamily C member 3)
- DAGLB (diacylglycerol lipase beta)
- MOGAT3 (monoacylglycerol O-acyltransferase 3)
- UNC13B (unc-13 homolog B)
- PNPLA2 (patatin like domain 2, triacylglycerol lipase)
- PLCE1 (phospholipase C epsilon 1)
- PNPLA3 (patatin like domain 3, 1-acylglycerol-3-phosphate O-acyltransferase)
- VAV3 (vav guanine nucleotide exchange factor 3)
- RASSF1 (Ras association domain family member 1)
- DAGLA (diacylglycerol lipase alpha)
- PLEKHM3 (pleckstrin homology domain containing M3)
- CEL (carboxyl ester lipase)
- MYO9B (myosin IXB)
- CDC42BPB (CDC42 binding protein kinase beta)
- PLCH1 (phospholipase C eta 1)
- LPL (lipoprotein lipase)
- ROCK2 (Rho associated coiled-coil containing protein kinase 2)
- DGKB (diacylglycerol kinase beta)
- DGAT1 (diacylglycerol O-acyltransferase 1)
- CDIPT (CDP-diacylglycerol--inositol 3-phosphatidyltransferase)
- ARHGAP45 (Rho GTPase activating protein 45)
- DEF8 (differentially expressed in FDCP 8 homolog)
- ARHGAP29 (Rho GTPase activating protein 29)
- DGAT2L6 (diacylglycerol O-acyltransferase 2 like 6)
- PLCB3 (phospholipase C beta 3)
- PRKCH (protein kinase C eta)
- PRKCG (protein kinase C gamma)
- PLCD1 (phospholipase C delta 1)
- RASGRP1 (RAS guanyl releasing protein 1)
- DGKA (diacylglycerol kinase alpha)
- PNPLA4 (patatin like domain 4, phospholipase and triacylglycerol lipase)
- PRKCE (protein kinase C epsilon)
- PRKCI (protein kinase C iota)
- PRKD1 (protein kinase D1)
- UNC13A (unc-13 homolog A)
- PGS1 (phosphatidylglycerophosphate synthase 1)
- GMIP (GEM interacting protein)
- PLCB1 (phospholipase C beta 1)
- RASGRP2 (RAS guanyl releasing protein 2)
- AWAT2 (acyl-CoA wax alcohol acyltransferase 2)
- CDS2 (CDP-diacylglycerol synthase 2)
- ROCK1 (Rho associated coiled-coil containing protein kinase 1)
- PITPNM1 (phosphatidylinositol transfer protein membrane associated 1)
- PRKD2 (protein kinase D2)
- PLCD3 (phospholipase C delta 3)
- PRKCZ (protein kinase C zeta)
- PLCG1 (phospholipase C gamma 1)
- UNC13C (unc-13 homolog C)
- MOGAT1 (monoacylglycerol O-acyltransferase 1)
- PNLIPRP1 (pancreatic lipase related protein 1)
- PLCZ1 (phospholipase C zeta 1)
- TRPC6 (transient receptor potential cation channel subfamily C member 6)
- KSR1 (kinase suppressor of ras 1)
- PLPP1 (phospholipid phosphatase 1)
- DGKE (diacylglycerol kinase epsilon)
- CHPT1 (choline phosphotransferase 1)
- BRAF (B-Raf proto-oncogene, serine/threonine kinase)
- ARHGEF28 (Rho guanine nucleotide exchange factor 28)
- DGKI (diacylglycerol kinase iota)
- PRKCB (protein kinase C beta)
- PRKD3 (protein kinase D3)
- CDC42BPA (CDC42 binding protein kinase alpha)
- LIPC (lipase C, hepatic type)
- PRKCA (protein kinase C alpha)
- CDC42BPG (CDC42 binding protein kinase gamma)
- PNLIPRP3 (pancreatic lipase related protein 3)
- LIPG (lipase G, endothelial type)
- PRKCQ (protein kinase C theta)
- DGKQ (diacylglycerol kinase theta)
- PNLIP (pancreatic lipase)
- TRPC7 (transient receptor potential cation channel subfamily C member 7)
- PLPP3 (phospholipid phosphatase 3)
- DGAT2 (diacylglycerol O-acyltransferase 2)
- PLCG2 (phospholipase C gamma 2)
- KSR2 (kinase suppressor of ras 2)
- PLCB4 (phospholipase C beta 4)
- PLPP2 (phospholipid phosphatase 2)
- AGK (acylglycerol kinase)
- LIPE (lipase E, hormone sensitive type)
- TNS2 (tensin 2)
- SGMS2 (sphingomyelin synthase 2)
- GAL3ST1 (galactose-3-O-sulfotransferase 1)
- CDS1 (CDP-diacylglycerol synthase 1)
- DGKH (diacylglycerol kinase eta)
- AWAT1 (acyl-CoA wax alcohol acyltransferase 1)
- ARAF (A-Raf proto-oncogene, serine/threonine kinase)
- PLEKHM1 (pleckstrin homology and RUN domain containing M1)
- PCYT1A (phosphate cytidylyltransferase 1A, choline)
- PLCH2 (phospholipase C eta 2)
- PLCD4 (phospholipase C delta 4)
- VAV2 (vav guanine nucleotide exchange factor 2)
- PLCB2 (phospholipase C beta 2)
- PNLIPRP2 (pancreatic lipase related protein 2 (gene/pseudogene))
- RAF1 (Raf-1 proto-oncogene, serine/threonine kinase)
- MOGAT2 (monoacylglycerol O-acyltransferase 2)
- RAPGEF2 (Rap guanine nucleotide exchange factor 2)
- SGMS1 (sphingomyelin synthase 1)
- LIPF (lipase F, gastric type)
- RASGRP4 (RAS guanyl releasing protein 4)
- AKAP13 (A-kinase anchoring protein 13)
- STAC3 (SH3 and cysteine rich domain 3)
- ARHGEF2 (Rho/Rac guanine nucleotide exchange factor 2)
